regulation of centriole replication
Homo sapiens, Harmonizome dataset GO Biological Process Annotations 2023

Any process that modulates the frequency, rate or extent of the formation of a daughter centriole of an existing centriole. (Gene Ontology, GO_0046599)

Link: http://amigo.geneontology.org/amigo/term/GO_0046599
Set type: biological process
Association: gene-biological process associations from curated gene annotations
Measurement: association by literature curation

Genes (20):
- STIL (STIL centriolar assembly protein)
- NPM1 (nucleophosmin 1)
- CEP76 (centrosomal protein 76)
- NUP62 (nucleoporin 62)
- CDK5RAP2 (CDK5 regulatory subunit associated protein 2)
- CEP295NL (CEP295 N-terminal like)
- CPAP (centrosome assembly and centriole elongation protein)
- PLK4 (polo like kinase 4)
- KAT2A (lysine acetyltransferase 2A)
- KAT2B (lysine acetyltransferase 2B)
- BRCA1 (BRCA1 DNA repair associated)
- SAXO6 (stabilizer of axonemal microtubules 6)
- PLK2 (polo like kinase 2)
- CEP295 (centrosomal protein 295)
- SPICE1 (spindle and centriole associated protein 1)
- C10orf90 (chromosome 10 open reading frame 90)
- TRIM37 (tripartite motif containing 37)
- SASS6 (SAS-6 centriolar assembly protein)
- ALMS1 (ALMS1 centrosome and basal body associated protein)
- RBM14 (RNA binding motif protein 14)
